# pheochromocytoma/paraganglioma syndrome 7

Organism: Drosophila melanogaster
Source: Alliance of Genome Resources disease annotations
Evidence codes: IEA electronic annotation

A paraganglioma characterized by the development of neuroendocrine neoplasms, known as paragangliomas that has material_basis_in heterozygous mutation in the DLST gene on chromosome 14q24.

Associated genes (1):
- CG5214 (uncharacterized protein): implicated via orthology, IEA based on DLST (Hsa)

Identifier: DOID:0061222
Synonyms: DLST-RELATED CONDITION; Paragangliomas 7; PGL7; PPGL7
Parent terms: is a Hereditary Paraganglioma-Pheochromocytoma Syndromes
